Organism: Homo sapiens
Source: Enrichr library Rummagene kinases
Set type: gene sets mined from supplementary tables of open-access papers
Resource: https://rummagene.com/

Genes (18):
- CDCA7L (cell division cycle associated 7 like)
- CSE1L (chromosome segregation 1 like)
- DEPDC1 (DEP domain containing 1)
- DESI2 (desumoylating isopeptidase 2)
- DLGAP5 (DLG associated protein 5)
- DTL (denticleless E3 ubiquitin protein ligase adapter)
- FANCD2 (FA complementation group D2)
- MIS18BP1 (MIS18 binding protein 1)
- MSH2 (mutS homolog 2)
- MTREX (Mtr4 exosome RNA helicase)
- NCAPG (non-SMC condensin I complex subunit G)
- PRIM2 (DNA primase subunit 2)
- SMC2 (structural maintenance of chromosomes 2)
- SRSF10 (serine and arginine rich splicing factor 10)
- TTK (TTK protein kinase)
- VRK1 (VRK serine/threonine kinase 1)
- XPO1 (exportin 1)
- ZGRF1 (zinc finger GRF-type containing 1)

Gene set: PMC9052922-2020 267096 NAPOLI TABS7 SUPPL.xlsx-EnrichR PT-WEE1 Bound WEE1
Study: PMC9052922
